# diacylglycerol binding

Organism: Candida albicans SC5314
Source: Gene Ontology annotations
Aspect: molecular function
Evidence codes: IDA direct assay

Binding to a diacylglycerol, a diester of glycerol and two fatty acids.

Genes annotated directly (1):
- CHO1 (CDP-diacylglycerol-serine O-phosphatidyltransferase): enables, IDA PMID:37116705

Identifier: GO:0019992
Parent terms: is a lipid binding
